endoplasmic reticulum mannose trimming
Xenopus laevis, Gene Ontology annotations

Any protein alpha-1,2-demannosylation that takes place in the endoplasmic reticulum quality control compartment (ERQC).

Identifier: GO:1904380
Synonyms: ER mannose trimming; ER protein alpha-1,2-demannosylation; protein alpha-1,2-demannosylation in endoplasmic reticulum; protein alpha-1,2-demannosylation in endoplasmic reticulum quality control compartment; protein alpha-1,2-demannosylation in ER; protein alpha-1,2-demannosylation in ER quality control compartment
Parent terms: is a protein alpha-1,2-demannosylation
Aspect: biological process
Evidence codes: IEA electronic annotation

Genes annotated directly: acts upstream of or within, IEA (4):
edem1.L, edem2.L, edem3.L, edem3.S
